Organism: Sus scrofa
Source: Gene Ontology annotations
Aspect: biological process
Evidence codes: IBA biological aspect of ancestor; IEA electronic annotation

Genes annotated directly (3):
- DIS3L2 (DIS3 like 3'-5' exoribonuclease 2): involved in, IEA
- TUT1 (terminal uridylyl transferase 1, U6 snRNA-specific): involved in, IBA
- TUT4 (terminal uridylyl transferase 4): involved in, IBA

GO term: polyuridylation-dependent mRNA catabolic process
The chemical reactions and pathways resulting in the breakdown of a messenger RNA (mRNA) molecule, initiated by the enzymatic addition of a sequence of uridylyl residues (polyuridylation) at the 3' end of the target mRNA.
Identifier: GO:1990074
Parent terms: is a mRNA catabolic process; is a modification-dependent macromolecule catabolic process; is a mRNA destabilization
